GO0001523 retinoid metabolic process
Mus musculus, miEAA, miRWalk GO mature

microRNAs (1):
- mmu-miR-301b-3p
